chromosome 16p11.2 deletion syndrome, 593-kb
Saccharomyces cerevisiae S288C, Alliance of Genome Resources disease annotations

A chromosomal deletion syndrome characterized by language delay and mild intellectual disability that has material basis in partial deletion of a contiguous 593-kb region of chromosome 16p11.2 (chr16:29.5-30.1 Mb).

Identifier: DOID:0070515
Synonyms: 16p11.2 deletion syndrome; Proximal 16p11.2 microdeletion syndrome
Parent terms: is a chromosomal deletion syndrome; is a intellectual disability; is a autistic disorder
Evidence codes: IEA electronic annotation

Associated genes (11):
- ALE2 (Ale2p): implicated via orthology, IEA based on CG17841 (Dme)
- CRN1 (coronin): implicated via orthology, IEA based on coro (Dme)
- FUS3 (mitogen-activated serine/threonine-protein kinase FUS3): implicated via orthology, IEA based on rl (Dme)
- KSS1 (mitogen-activated serine/threonine-protein kinase KSS1): implicated via orthology, IEA based on rl (Dme)
- MOH1 (Moh1p): implicated via orthology, IEA based on Ypel (Dme)
- PBP1 (Pbp1p): implicated via orthology, IEA based on Atx2 (Dme)
- PIS1 (CDP-diacylglycerol--inositol 3-phosphatidyltransferase): implicated via orthology, IEA based on Pis (Dme)
- PPH3 (phosphoprotein phosphatase PP4 catalytic subunit PPH3): implicated via orthology, IEA based on Pp4-19C (Dme)
- SMK1 (mitogen-activated protein kinase SMK1): implicated via orthology, IEA based on rl (Dme)
- TDA4 (Tda4p): implicated via orthology, IEA based on CG17841 (Dme)
- TUF1 (translation elongation factor Tu): implicated via orthology, IEA based on mEFTu1 (Dme)
